Disease: Clouding of corneal stroma
Species: Homo sapiens
Database: DisGeNET, all sources
UMLS: C0521719
Class: Disease or Syndrome

Score below 0.1, mostly text-mined (8):
- IDUA (alpha-L-iduronidase)
- FLNA (filamin A)
- GUSB (glucuronidase beta)
- LCAT (lecithin-cholesterol acyltransferase)
- RPS27 (ribosomal protein S27)
- TTK (TTK protein kinase)
- SCPEP1 (serine carboxypeptidase 1)
- MPEG1 (macrophage expressed 1)
